Organism: Homo sapiens
Source: Alliance of Genome Resources disease annotations
Evidence codes: IAGP association of genotype and phenotype

Associated genes (1):
- SERPINB8 (serpin family B member 8): implicated, IAGP

Disease: peeling skin syndrome 5
A peeling skin syndrome that has material basis in homozygous mutation in the SERPINB8 gene on chromosome 18q22.1.
Identifier: DOID:0070524
Synonyms: PSS5; SERPINB8-RELATED CONDITION
Parent terms: is a peeling skin syndrome
